Organism: Saccharomyces cerevisiae
Source: YeastEnrichr library Cellular Component AutoRIF
Set type: genes linked to the term through PubMed papers that mention both

Genes (298):
ACE2, ACO1, ACT1, ADA2, ADE8, AFB1, AFT1, AFT2, AGA1, AGA2, AIM19, AMA1, AQY1, ARC18, ASK10, ATG18, ATG2, ATG8, ATG9, AVO2, BCK1, BEM4, BGL2, BIG1, BMH1,
BMH2, CAN1, CBP1, CCH1, CCR4, CCW14, CDC1, CDC20, CDC28, CDC42, CDC55, CHK1, CHS1, CHS2, CHS3, CMD1, CNE1, CPR1, CRG1, CRZ1, CSH1, CTS1, CWH43, CWP1, CWP2,
CYC8, CYR1, DAN1, DCK1, DDR48, DHH1, DIE2, DIT2, DSE4, ECM33, EFG1, ELO3, ENO1, ERD2, ERG11, ERG9, EXG1, EXO70, FAF1, FAS2, FBA1, FET3, FKS1, FKS3, FLO1,
FLO10, FLO11, FLO5, FPS1, FTR1, FUS1, FUS2, FUS3, GAL4, GAS1, GCN5, GCV3, GDH1, GDH2, GEM1, GEP3, GLC7, GLC8, GLN1, GLT1, GPR1, GSC2, GSY2, GUK1, GUP1,
HAA1, HHT1, HHT2, HOG1, HPF1, HSC82, HSL1, HSP104, HSP82, HTA1, HTA2, HYP2, IPP1, JSN1, KEX2, KRE1, KRE2, KRE6, KSS1, KTR1, KTR2, KTR3, KTR5, KTR6, KTR7,
LDB19, LMO1, LSP1, LTE1, MCK1, MDH1, MEF2, MID1, MID2, MKC7, MKK1, MLP2, MNC1, MNN4, MNN9, MNT3, MOB1, MPT5, MRM1, MRPL44, MRX9, MSB2, MSG5, MSN2, MTL1,
MYO1, NAM9, NGK1, NOP53, NUF2, OCH1, OST3, OSW2, PAB1, PAM1, PAN5, PBP1, PBS2, PDC1, PEP8, PGK1, PIL1, PKC1, PKH1, PKH2, PMA1, PMA2, PMT2, PMT4, POL1,
POR1, PPA2, PPE1, PPX1, PRE10, PRS2, PRY2, PST1, PST2, PUF2, PUF4, PUF6, RAD51, RAS2, RCE1, REG1, RGC1, RHO1, RHO5, RIM101, RIM15, RLM1, RNQ1, ROD1, ROG3,
ROM2, RPD3, RPL43A, RPL43B, RPS26A, RTC2, RTG3, RTT109, RVS161, RVS167, SAS2, SAS3, SAT4, SBH1, SCH9, SCW10, SCW4, SDA1, SEC2, SEC22, SEC4, SED1, SER1, SFP1, SGF29,
SHO1, SHR5, SIT4, SIZ1, SKN1, SKN7, SLG1, SLK19, SLN1, SLT2, SMI1, SMT3, SNF1, SOM1, SPF1, SPT7, SSK1, SSK2, SSK22, STE11, STE12, STE14, STE2, STE24, STE7,
STT3, STU1, SUC2, SUL1, SUP35, SUR1, SUR7, SVL3, SWI4, SWI6, TDH1, TDH2, TDH3, TEC1, TED1, TIF3, TIR1, TOH1, TOR1, TRX1, TRX2, TUP1, TYS1, UBI4, ULP1,
ULP2, UME6, URE2, VPS29, VPS35, VRP1, WSC2, WSC3, YAK1, YBP1, YCF1, YCK2, YCP4, YDJ1, YDR365W-B, YGP1, YPD1, YPK2, YPQ1, YPS1, YUR1, ZAP1, ZEO1

Gene list: cell wall
